Set: CENPF
Organism: Homo sapiens
Source: Harmonizome dataset MSigDB Cancer Gene Co-expression Modules
Set type: co-expressed gene
Association: gene-gene associations by co-expression of genes across collections of microarray samples
Measurement: gene expression by microarray or RNA-seq
centromere protein F, 350/400kDa. This gene encodes a protein that associates with the centromere-kinetochore complex. The protein is a component of the nuclear matrix during the G2 phase of interphase. In late G2 the protein associates with the kinetochore and maintains this association through early anaphase. It localizes to the spindle midzone and the intracellular bridge in late anaphase and telophase, respectively, and is thought to be subsequently degraded. The localization of this protein suggests that it may play a role in chromosome segregation during mitotis. It is thought to form either a homodimer or heterodimer. Autoantibodies against this protein have been found in patients with cancer or graft versus host disease. [provided by RefSeq, Jul 2008] (NCBI Entrez Gene Database, 1063)
Link: http://www.broadinstitute.org/gsea/msigdb/cards/GNF2_CENPF

Genes (62):
MT1JP, CKAP2, TYMS, AURKA, MCM2, CENPE, CCNA2, CCNF, BIRC5, ASPM, KIF11, CDC20, CDCA8, MCM7, NSD2, DNAJC9, MCM10, PRC1, SHCBP1, SMC4, PCLAF, CCNB2, E2F8, NDC80, TTK,
CKS2, FANCI, TOP2A, NUSAP1, HMMR, MKI67, FOXM1, RRM2, PRIM1, PTTG1, TPX2, KIF18B, UBE2S, CENPF, CDCA3, PCNA, RFC4, FEN1, CDK1, MCM3, RRM1, SMC2, KIF4A, KIFC1, PLK4,
KIF15, HJURP, MYBL2, DLGAP5, DTYMK, UBE2C, ZWINT, HMGB2, GINS2, TMPO, HAT1, H2AX
